Organism: Homo sapiens
Source: Harmonizome dataset Reactome Pathways 2024
Set type: pathway
Association: protein-pathway associations from curated pathways
Measurement: association by literature curation

Genes (28):
- ATP2A1 (ATPase sarcoplasmic/endoplasmic reticulum Ca2+ transporting 1)
- ATP2A2 (ATPase sarcoplasmic/endoplasmic reticulum Ca2+ transporting 2)
- ATP2A3 (ATPase sarcoplasmic/endoplasmic reticulum Ca2+ transporting 3)
- ATP2B1 (ATPase plasma membrane Ca2+ transporting 1)
- ATP2B2 (ATPase plasma membrane Ca2+ transporting 2)
- ATP2B3 (ATPase plasma membrane Ca2+ transporting 3)
- ATP2B4 (ATPase plasma membrane Ca2+ transporting 4)
- CALM1 (calmodulin 1)
- ITPR1 (inositol 1,4,5-trisphosphate receptor type 1)
- ITPR2 (inositol 1,4,5-trisphosphate receptor type 2)
- ITPR3 (inositol 1,4,5-trisphosphate receptor type 3)
- ORAI1 (ORAI calcium release-activated calcium modulator 1)
- ORAI2 (ORAI calcium release-activated calcium modulator 2)
- P2RX1 (purinergic receptor P2X 1)
- P2RX2 (purinergic receptor P2X 2)
- P2RX3 (purinergic receptor P2X 3)
- P2RX4 (purinergic receptor P2X 4)
- P2RX5 (purinergic receptor P2X 5)
- P2RX6 (purinergic receptor P2X 6)
- P2RX7 (purinergic receptor P2X 7)
- SLC8A1 (solute carrier family 8 member A1)
- SLC8A2 (solute carrier family 8 member A2)
- SLC8A3 (solute carrier family 8 member A3)
- SRI (sorcin)
- STIM1 (stromal interaction molecule 1)
- TRPC3 (transient receptor potential cation channel subfamily C member 3)
- TRPC6 (transient receptor potential cation channel subfamily C member 6)
- TRPC7 (transient receptor potential cation channel subfamily C member 7)

Gene list: Platelet calcium homeostasis
Link: https://reactome.org/PathwayBrowser/#/R-HSA-418360
